VEXAS syndrome
Danio rerio, Alliance of Genome Resources disease annotations

A syndrome that is characterized by blood clots in veins, recurrent fevers, pulmonary abnormalities and vacuoles in myeloid cells and that has material basis in mutation in the UBA1 gene on chromosome Xp11.

Identifier: DOID:0080828
Synonyms: vacuoles, E1 enzyme, X-linked, autoinflammatory and somatic syndrome; VEXAS
Parent terms: is a X-linked monogenic disease; is a syndrome; is a autoimmune disease
Evidence codes: IEA electronic annotation

Associated genes (1):
- uba1 (ubiquitin-like modifier activating enzyme 1): implicated via orthology, IEA based on UBA1 (Hsa)
